# calcium ion-dependent exocytosis

Organism: Homo sapiens
Source: Harmonizome dataset GO Biological Process Annotations 2015
Set type: biological process

The release of intracellular molecules (e.g. hormones, matrix proteins) contained within a membrane-bounded vesicle by fusion of the vesicle with the plasma membrane of a cell, requiring the presence of calcium ions. (Gene Ontology, GO_0017156)

Genes (32):
ACR, AKAP3, CACNA1A, CACNA1C, CHP1, EQTN, GLRA1, GLRB, PCSK4, PKDREJ, PLCD4, PPP3CB, RAPGEF4, RIMS1, RIMS2, RIMS3, ROPN1B, SCIN, SDF4, SPESP1, STX1A, STX2, SYT3, SYT5, SYT6,
SYT8, TNP2, TRIM36, VAMP2, VAMP3, VAMP7, ZP4

Link: http://amigo.geneontology.org/amigo/term/GO:0017156
